Mammarenavirus ippyense: curated Gene Ontology annotations
Source: UniProt-GOA
Evidence codes: ISS sequence or structural similarity

RNA-templated viral transcription (biological process, GO:0039696)
- L (RNA-directed RNA polymerase L): involved in, ISS
- N (Nucleoprotein): involved in, ISS

negative stranded viral RNA replication (biological process, GO:0039689)
- L: involved in, ISS
- N: involved in, ISS
